microRNA set: phenylalanine-tRNA ligase complex (GO:0009328)
Species: Homo sapiens
Database: miEAA, GO Annotations indirect mature

microRNAs (46):
hsa-let-7a-5p, hsa-miR-100-5p, hsa-miR-122b-5p, hsa-miR-1237-5p, hsa-miR-1270, hsa-miR-1302, hsa-miR-185-3p, hsa-miR-193b-3p, hsa-miR-221-3p, hsa-miR-27a-3p, hsa-miR-27b-3p, hsa-miR-3125, hsa-miR-3153, hsa-miR-3681-5p, hsa-miR-3916, hsa-miR-4298, hsa-miR-4447, hsa-miR-4472, hsa-miR-4476, hsa-miR-4488, hsa-miR-4492, hsa-miR-4498, hsa-miR-4668-5p, hsa-miR-4683, hsa-miR-4697-5p,
hsa-miR-4727-3p, hsa-miR-4735-5p, hsa-miR-4775, hsa-miR-484, hsa-miR-5001-5p, hsa-miR-503-5p, hsa-miR-552-3p, hsa-miR-583, hsa-miR-590-3p, hsa-miR-6083, hsa-miR-620, hsa-miR-6733-5p, hsa-miR-6739-5p, hsa-miR-6846-5p, hsa-miR-6848-5p, hsa-miR-6849-5p, hsa-miR-6859-5p, hsa-miR-6876-5p, hsa-miR-744-5p, hsa-miR-762, hsa-miR-92a-2-5p
